Organism: Homo sapiens
Source: Gene Ontology annotations
Aspect: cellular component
Evidence codes: IBA biological aspect of ancestor; IDA direct assay; IEA electronic annotation

Genes annotated directly (6):
- SFTPB (surfactant protein B): is active in, IBA
- CTSH (cathepsin H): located in, IDA (part of respiratory system fluid/secretion) PMID:18216060; IEA
- NAPSA (napsin A aspartic peptidase): located in, IDA (part of respiratory system fluid/secretion) PMID:18216060; IEA
- ANXA7 (annexin A7): located in, IEA
- SFTPC (surfactant protein C): is active in, IBA
- ABCA3 (ATP binding cassette subfamily A member 3): located in, IDA PMID:11718719

Further genes annotated to more specific terms (2):
- TMEM63B (transmembrane protein 63B)
- LAMP3 (lysosome associated membrane protein 3)

GO term: alveolar lamellar body
A specialized secretory organelle found in type II pneumocytes and involved in the synthesis, secretion, and reutilization of pulmonary surfactant.
Identifier: GO:0097208
Parent terms: is a lamellar body
Child terms with annotated genes: alveolar lamellar body membrane (3)
